# potassium ion import (GO:0010107)

Organism: Caenorhabditis elegans
Source: WormEnrichr library Coexpression Predicted GO Biological Process 2018
Set type: genes predicted for the term from their co-expression with genes already linked to it

Genes (161):
aat-5, abt-2, abts-3, ace-2, acy-3, adt-2, aex-3, aldo-1, avr-15, B0303.11, bar-1, C14H10.3, C18B2.5, C38H2.2, cab-1, camt-1, catp-7, cdka-1, ceh-18, ckr-2, clip-1, cpna-1, csq-1, ctsa-2, daf-12,
daf-5, deb-1, dgk-1, dlk-1, dop-2, dop-5, dyn-1, eat-6, egl-10, egl-15, egl-19, egl-21, egl-4, egl-8, eps-8, F21D12.3, fbl-1, gap-1, gar-2, gbb-1, gbb-2, gcy-12, gcy-28, gon-1, got-1.2,
gpcp-1, gpd-2, grk-2, gtl-1, haf-4, haf-9, hda-4, hif-1, hlh-11, ida-1, inx-16, itr-1, jph-1, K02F3.2, kcc-1, kcc-2, kin-1, kin-2, kin-29, klf-1, lev-11, lgc-39, lgc-50, lin-14, lin-18,
lin-2, madf-9, mans-2, mbl-1, mca-2, mca-3, mec-1, mef-2, mgl-2, mlc-1, mrp-1, ncr-1, ncx-4, nep-2, nhl-1, nhx-4, nhx-8, nkb-1, nkb-3, nlg-1, nlp-14, npr-28, olrn-1, par-1, pat-12,
pck-1, pcp-1, pcp-3, pde-1, pde-4, pde-6, pdfr-1, pept-3, pgp-3, plc-1, prdh-1, ptl-1, pxl-1, qui-1, R07E3.1, rbf-1, rig-6, saeg-1, slo-1, slo-2, sma-10, smp-2, snf-3, strt-10, tank-1,
tat-2, tax-6, tmc-1, tom-1, tpa-1, trak-1, trk-1, tub-2, twk-8, unc-10, unc-103, unc-104, unc-13, unc-14, unc-18, unc-2, unc-36, unc-43, unc-49, unc-53, unc-58, unc-64, unc-7, unc-79, unc-80,
unc-82, unc-9, vab-19, vha-16, vha-20, vha-5, vha-6, Y32F6A.4, Y70G10A.3, Y92H12A.2, zfh-2
